GO term: palmitoyltransferase activity
Species: Canis lupus familiaris
Database: Gene Ontology annotations
Description: Catalysis of the transfer of a palmitoyl (CH3-[CH2]14-CO-) group to an acceptor molecule.
Identifier: GO:0016409
Parent terms: is a acyltransferase activity, transferring groups other than amino-acyl groups
Child terms with annotated genes: O-palmitoyltransferase activity (4); C-palmitoyltransferase activity (4); protein-cysteine S-palmitoyltransferase activity (29)
Aspect: molecular function
Evidence codes: IBA biological aspect of ancestor; IEA electronic annotation; ISS sequence or structural similarity

Genes annotated directly (4):
- ZDHHC5 (zDHHC palmitoyltransferase 5): enables, IEA; ISS; IBA
- ZDHHC16 (zinc finger DHHC-type palmitoyltransferase 16): enables, IEA; IBA
- ZDHHC8 (zinc finger DHHC-type palmitoyltransferase 8): enables, IEA; IBA
- HHAT (hedgehog acyltransferase): enables, IBA; IEA

Genes annotated directly: enables, IEA (21):
A0A8I3PRP2, A0A8I3RV54, ZDHHC1, ZDHHC12, ZDHHC13, ZDHHC14, ZDHHC15, ZDHHC17, ZDHHC18, ZDHHC19, ZDHHC2, ZDHHC20, ZDHHC21, ZDHHC22, ZDHHC23, ZDHHC24, ZDHHC3, ZDHHC4, ZDHHC6, ZDHHC7, ZDHHC9

Further genes annotated to more specific terms (12):
SPTLC1, ZCCHC4, CPT1C, A0A8I3NED1, SPTLC2, YKT6, CPT2, SPTSSA, CPT1B, GLUL, CPT1A, SPTLC3
